Organism: Rattus norvegicus
Source: miEAA, miRWalk GO mature

microRNAs (8):
- rno-miR-1-3p
- rno-miR-124-3p
- rno-miR-133a-3p
- rno-miR-133b-3p
- rno-miR-206-3p
- rno-miR-29b-3p
- rno-miR-30c-5p
- rno-miR-320-3p

microRNA set: GO0005178 integrin binding
